Organism: Homo sapiens
Source: miEAA, NPInter mature

microRNAs (8):
- hsa-miR-501-3p
- hsa-miR-877-3p
- hsa-miR-362-5p
- hsa-miR-216a-3p
- hsa-miR-7-2-3p
- hsa-miR-502-5p
- hsa-miR-665
- hsa-miR-329-3p

microRNA set: NONHSAG026309
